# KEGG_MEDICUS_REFERENCE_REGULATION_OF_DYNEIN_MEDIATED_RETROGRADE_TRANSPORT

Organism: Homo sapiens
Source: MSigDB 2026.2.Hs, KEGG MEDICUS pathways

Pathway Definition from KEGG: (CDK5+CDK5R1) -> NDEL1,(NDE1+NDEL1+LIS1+YWHAE) == Dynein == TUBA1. Regulation of dynein-mediated retrograde transport. Pathway ID: N01847. Pathway type: Reference. Pathway class: nt06541 Cytoskeleton in neurons.

Members (21):
CDK5, DYNC1H1, TUBA1A, TUBA1C, PAFAH1B1, DYNC1I1, DYNLRB2, YWHAE, NDEL1, DYNLL1, DYNC1LI1, DYNC1LI2, NDE1, DYNLL2, DYNC1I2, TUBA1B, DYNLT3, DYNLRB1, DYNC2H1, DYNLT1, CDK5R1

Exact source: N01847
